Disease: thalassemia
Species: Caenorhabditis elegans
Database: Alliance of Genome Resources disease annotations
Description: A microcytic anemia characterized by decreased synthesis of one or more hemoglobin polypeptide chains.
Identifier: DOID:10241
Synonyms: sickle-cell thalassemia with crisis; sickle-cell thalassemia without crisis; thalassemia Hb-S disease with crisis; thalassemia Hb-S disease without crisis; thalassemias
Parent terms: is a microcytic anemia; is a hemoglobinopathy; is a genetic disease
Child terms with annotated genes: alpha thalassemia (7); beta thalassemia (11); Delta-Thalassemia (2)
Evidence codes: IEA electronic annotation

Associated genes (2):
- gst-10 (Glutathione S-transferase P 10;glutathione transferase): implicated via orthology, IEA based on GSTM1 (Hsa)
- gst-23 (Glutathione S-transferase): implicated via orthology, IEA based on GSTM1 (Hsa)

Further genes annotated to more specific terms (16):
bcl-11, dhcr-7, elt-1, glb-14, glb-34, gpx-3, gsr-1, hbs-1, mec-6, pezo-1, poml-2, poml-3, poml-4, trt-1, vab-1, xnp-1
